Therapeutic Target Database, clinical trial target

Drugs by highest clinical status
Phase 3: Custirsen

Function: Prevents stress-induced aggregation of blood plasma proteins. Inhibits formation of amyloid fibrils by APP, APOC2, B2M, CALCA, CSN3, SNCA and aggregation-prone LYZ variants (in vitro). Does not require ATP. Maintains partially unfolded proteins in a state appropriate for subsequent refolding by other chaperones, such as HSPA8/HSC70. Does not refold proteins by itself. Binding to cell surface receptors triggers internalization of the chaperone-client complex and subsequent lysosomal or proteasomal degradation. Secreted isoform 1 protects cells against apoptosis and against cytolysis by complement. Intracellular isoforms interact with ubiquitin and SCF (SKP1-CUL1-F-box protein) E3 ubiquitin-protein ligase complexes and promote the ubiquitination and subsequent proteasomal degradation of target proteins. Promotes proteasomal degradation of COMMD1 and IKBKB. Modulates NF-kappa-B transcriptional activity. Nuclear isoforms promote apoptosis. Mitochondrial isoforms suppress BAX-dependent release of cytochrome c into the cytoplasm and inhibit apoptosis. Plays a role in the regulation of cell proliferation. Isoform 1 functions as extracellular chaperone that prevents aggregation of nonnative proteins.
Class: mRNA target
Synonyms: Testosteronerepressed prostate message 2 (mRNA); Testosterone-repressed prostate message 2 (mRNA); TRPM-2 (mRNA); NA1/NA2 (mRNA); Ku70binding protein 1 (mRNA); Ku70-binding protein 1 (mRNA); KUB1 (mRNA); Complementassociated protein SP40,40 (mRNA); Complement-associated protein SP-40,40 (mRNA); Complement cytolysis inhibitor (mRNA); Clusterin alpha chain (mRNA); Clusterin (mRNA); CLI (mRNA); Apolipoprotein J (mRNA); ApoJ (mRNA); Apo-J (mRNA); Agingassociated gene 4 protein (mRNA); Aging-associated gene 4 protein (mRNA); AAG4 (mRNA)
Gene: CLU
Target: Clusterin messenger RNA (Clusterin mRNA)
